GO term: slow-twitch skeletal muscle fiber contraction
Species: Mus musculus
Database: Gene Ontology annotations
Description: A process in which force is generated within slow-twitch skeletal muscle tissue, resulting in a change in muscle geometry. Force generation involves a chemo-mechanical energy conversion step that is carried out by the actin/myosin complex activity, which generates force through ATP hydrolysis. The slow-twitch skeletal muscle is characterized by slow time parameters, low force development and resistance to fatigue.
Identifier: GO:0031444
Synonyms: slow-twitch skeletal muscle fibre contraction
Parent terms: is a twitch skeletal muscle contraction
Aspect: biological process
Evidence codes: IBA biological aspect of ancestor; ISO sequence orthology

Genes annotated directly (1):
- Tnnt1 (troponin T1, skeletal, slow): involved in, IBA; ISO
